Phenotype: pharynx hypoplasia
Species: Mus musculus
Database: Mouse Genome Informatics, Mammalian Phenotype annotations of single-gene genotypes
Description: decrease in the number of normal cells in normal arrangement in the pharynx, typically resulting in decreased size
Identifier: MP:0004555
Synonyms: hypoplastic pharynx; pharyngeal hypoplasia
Parent terms: is a small pharynx

Genes whose perturbation gives this phenotype (2):
- Nkx2-5 (NK2 homeobox 5): Nkx2-5<tm1Siz>/Nkx2-5<tm1Siz> PMID:11390666
- Tbx1 (T-box 1): Tbx1<tm1Bld>/Tbx1<tm1Bld> PMID:11971873; Tbx1<tm1Bld>/Tbx1<tm5Bld> PMID:16914493
